ferroptosis pathway
Rattus norvegicus, Rat Genome Database Pathway Ontology annotations

Ferroptosis is a non-apoptotic form of programmed cell death that is triggered by conditions or molecules that inhibit the Gpx4 function. Loss of function of glutathione peroxidase GPX4 results in accumulation of lipid-based reactive oxygen species (ROS).

Identifier: PW:0002626
Parent terms: is a non-apoptotic cell death pathway
Evidence codes: IMP mutant phenotype

Genes annotated directly (1):
- Ireb2 (iron responsive element binding protein 2): IMP PMID:35720183
